# Bacillus thuringiensis toxin resistant

Organism: Caenorhabditis elegans
Source: WormBase phenotype annotations

Animals fail to be affected by toxins produced by Bacillus thuringiensis (Bt toxins) in the same manner as control animals.

Genes whose perturbation gives this phenotype (11):
- tra-3 (Calpain-5): (allele) WBPaper00049138
- bre-1 (GDP-mannose 4,6 dehydratase 1): (allele) WBPaper00028852; (RNAi) WBPaper00028852; (RNAi) WBPaper00060859
- bre-5 (Beta-1,3-galactosyltransferase bre-5;Hexosyltransferase): (allele) WBPaper00034766
- asp-1 (Aspartic protease 1): (allele) WBPaper00049138
- bre-4 (Beta-1,4-N-acetylgalactosaminyltransferase bre-4): (allele) WBPaper00034766
- asps-1 (TUG ubiquitin-like domain-containing protein): (RNAi) WBPaper00060859
- itr-1 (Inositol 1,4,5-trisphosphate receptor itr-1): (allele) WBPaper00049138
- abt-4 (ABC transporter domain-containing protein): (RNAi) WBPaper00060859
- bre-2 (Beta-1,3-galactosyltransferase bre-2;Hexosyltransferase): (allele) WBPaper00034766; (RNAi) WBPaper00006229; (RNAi) WBPaper00060859
- bre-3 (Beta-1,4-mannosyltransferase bre-3): (RNAi) WBPaper00060859
- vha-12 (V-type proton ATPase subunit B 1): (allele) WBPaper00049138

Identifier: WBPhenotype:0001507
Parent terms: is a drug resistant
